Inh L2-5 Pvalb Rph3Al (id:306)
Homo sapiens, Enrichr library HuBMAP ASCT plus B augmented w RNAseq Coexpression

Set type: marker genes of a cell type
Resource: https://hubmapconsortium.github.io/ccf-asct-reporter/

Genes (99):
PLEKHH1, SHANK2, WNK2, KIAA1217, ERBB3, CMTM4, MARK1, CKMT1A, MYO5B, PPP1R1B, SOX9, TACC2, NEBL, ARHGEF26, ATP1B1, ID4, VWA1, EPB41L1, EPCAM, TMEM125, TOM1L1, CGNL1, CGN, ARFGEF3, IL20RA,
NGEF, PTPN21, PLXNB1, SEMA3E, MAGI3, PPP1R9A, MAP7, LIFR, SLC44A3, CDS1, PTPRF, DLG3, CYP39A1, MAL2, GRB7, PITPNM3, DDR1, AGAP1, MYO5C, GRHL2, SOWAHA, PCDHAC2, DDAH1, OVOL2, CXADR,
EGFR, CADPS2, LRIG3, FGFR2, MYH14, NEO1, YAP1, SYT7, FLRT3, PPL, WIF1, KIAA1671, PTPRU, IGSF3, FGFR3, HOOK1, COBL, CYP4X1, CPE, SHROOM3, PCLO, MYO6, TRIM2, EPB41L4B, NPNT,
MAGI1, ENTREP1, SPTBN2, SOWAHB, DAB2IP, TOX3, PTPRT, GAREM1, PCDH1, RAPGEF5, TJP1, CKMT1B, SHROOM2, DSP, FRAS1, PLEKHA6, CAMSAP3, SYBU, NFIB, KCNK1, NCKAP1, ESRP1, WWC1, LRP4
